6-phosphofructokinase activity
Dictyostelium discoideum, Gene Ontology annotations

Catalysis of the reaction: ATP + D-fructose-6-phosphate = ADP + D-fructose 1,6-bisphosphate.

Identifier: GO:0003872
Synonyms: 6-phosphofructokinase reduction
Parent terms: is a phosphofructokinase activity
Aspect: molecular function
Evidence codes: IBA biological aspect of ancestor; IDA direct assay; IEA electronic annotation; IGI genetic interaction

Genes annotated directly (1):
- pfkA (hypothetical protein): enables, IDA PMID:4300706; IGI with UniProtKB:P16861 PMID:7589492; IGI with UniProtKB:P16862 PMID:7589492; IDA PMID:7813455; 2 more
